Organism: Homo sapiens
Source: ChEA3 tissue library, fibroblast
Content: genes co-expressed with the factor in samples of this tissue

Co-expressed genes (300):
ZNF676, VN1R85P, ZNF208, ZNF98, ZNF723, MSH6, MSH2, BNIP3P31, DHRS2, BNIP3P30, FTCD, OR7E19P, ABCF2P2, ESCO2, ZFP30, ZNF728, ZNF727, SLC9A3P2, BNIP3P36, SFTA3, RP3-425C14.7, ZNF730, ZNF699, NKX2-1, PSG9,
LRPPRC, CTC-260E6.7, AACSP1, ZNF479, ZNF738, ZNF492, RP11-561N12.2, NKX2-8, CCDC144NL, FRG2EP, OR7H1P, RNMT, THAP12P8, ZNF733P, C1QL4, CTB-31C7.3, PPM1B, RP11-73B8.2, ZNF679, ZNF257, RP11-15H20.8, CTD-2561J22.2, CLCP1, BNIP3P39, MTCO3P35,
ZNF849P, KRT18P42, H1-6, TAS2R6P, VN1R88P, ZNF607, HLA-DPA3, MEIOB, RPS15A, BNIP3P35, RP11-535M15.2, OR3D1P, ZNF493, LMNB1, BCHE, RP11-927P21.12, AC004004.2, RPS4XP6, ALPG, ZNF736, OR2L13, H1-2, ZNF542P, PGBD4P4, LIFR,
DNAH11, KB-1907C4.2, KRT18P25, ZNF560, RP11-312J18.5, WFDC6, RP6-149D17.1, PHB1P2, RP11-72I2.1, ZNF714, PPIA, INPP5F, MARK2P11, CAPN6, H1-4, ARHGEF10, RP5-1155K23.4, OR13K1P, STOX1, CCT5, MESTP3, EIF2S3B, OR13G1, MCM3, XRCC6P4,
GGA2, SKP2, RP11-520B13.8, FEM1A, H2BC27P, H2BC8, GABRP, PPIAP31, H2AZ2, MRPS18AP1, KRT18P36, RP11-84H6.1, PHB1P7, CFL1P3, CFAP251, H3C8, HNRNPA3P14, UBBP4, ZNF850, PCLO, RP11-753E22.3, RP11-490H24.5, NUCKS1, RP11-516A11.1, FOXN2,
UBE2MP1, TTL, GTF2IP2, KRT18P33, KRT18P20, AC138744.2, PKMP1, NUP155, KRT18P38, CH17-53B9.2, RP11-175P19.2, TDRKH, KRT18P16, TICRR, AHCYP4, ENO1P1, RPL13P, SUMO2P2, B3GALT5, SALL3, EEF1A1P42, IL9RP3, FKBP1AP2, RP11-193H5.2, ADARB1,
ATP6V0E1P3, CBX3P1, CTC-281F24.2, CCT5P2, OR1C1, RP11-153M3.1, SNURF, PEG3, AC002310.17, DPPA4, SLC4A1, UBTFL3, H2BC12, HMGB1P12, HSP90AB3P, EEF1A1P13, RPL36A-HNRNPH2, MIMS1, VDAC1P5, MCM2, EIF4HP1, SLCO4A1, ZNF695, CHMP4BP1, TEX19,
RP11-501C14.9, RPL7AP6, RP3-375P9.2, PPIAP26, DDX18, HNRNPA1P50, MPP7, RP11-613E4.5, CTBP2P5, H3C15, H3C14, RPL31, DIDO1, CTD-3233P19.7, RP11-159H22.1, HNRNPA1P39, ANAPC1, HLA-DPB2, ZNF841, CTD-3105H18.16, KBTBD11-OT1, TPD52, AC016712.2, NPM1P45, RP11-287J9.1,
BNIP3P29, RPS27P29, RP11-294C11.9, RP11-651K21.1, CAP1P2, AC002069.5, NASP, TOMM20P1, LHX2, PGAM1P10, SUMO3, CHCHD3P3, CBX3P5, MAGEB6, SRSF7, KRT18P44, SUMO2P6, KRT18P2, ZNF680P1, AC002075.4, RP11-451H23.2, RPS10P28, PSPC1, DOCK2, NPM1P29,
RP11-255H23.2, RP11-430L17.1, RPS3AP52, AC138645.2, ZNF99, RPS4XP22, H2BC5, ICE1, RP11-760D2.10, RP11-300D11.3, HNRNPA1P18, SUMO2P17, BANF1P3, TAS2R3, CBX5, AC006539.2, MRGBP, H2AC13, YTHDF1, HNRNPA1P38, H2BC18, RP11-5A11.2, KRT8P44, RPL21P108, GID8,
RP11-191H23.1, CLIC4P2, DDX18P5, HNRNPA1P57, AC010975.2, DNAJA1P6, RP3-407E4.4, CCT5P1, MROH3P, RPL6P12, H2AC18, RPL7P48, SPATA31C2, HNRNPAB, HNRNPA3P3, AC092664.1, RP11-7D5.2, H1-3, OGFR, LEMD1, LDHAP7, CNN2P7, RRP1, WDR74, NPM1P46,
NOS2, EIF4BP5, FBXL16, KRT18P34, ATXN3, SLC2A3P1, RP11-79L9.2, MPPED2, CTD-2347I17.1, PRMT1P1, H2AC19, POLA1, RP11-568G20.2, CTD-2063L20.1, TRIP13, SPIN4, KLHL23, AP000563.2, HNRNPA1P32, NPM1P31, CHD7, DTL, LIN28B, RP11-534L20.4, KNTC1

Transcription factor: ZNF729 (zinc finger protein 729)
